Organism: Candida tropicalis MYA-3404
Source: Gene Ontology annotations
Aspect: biological process
Evidence codes: IEA electronic annotation

Genes annotated directly (1):
- GPT1 (Gpt1p): acts upstream of or within, IEA

GO term: gamma-aminobutyric acid transport
The directed movement of gamma-aminobutyric acid (GABA, 4-aminobutyrate), an amino acid which acts as a neurotransmitter in some organisms, into, out of or within a cell, or between cells, by means of some agent such as a transporter or pore.
Identifier: GO:0015812
Synonyms: 4-aminobutanoate transport; 4-aminobutyrate transport; GABA transport
Parent terms: is a amino acid transport; is a carboxylic acid transport; is a nitrogen compound transport
